Phenotype: chemical compound accumulation: decreased (copper cation)
Species: Saccharomyces cerevisiae S288C
Database: Saccharomyces Genome Database phenotype annotations
Parent terms: is a chemical compound accumulation: decreased

Genes whose perturbation gives this phenotype (51):
- ACF4 (Acf4p): null, systematic mutation set PMID:23151179
- AIM9 (Aim9p): null, systematic mutation set PMID:23151179
- AIR1 (TRAMP complex RNA-binding subunit): null, systematic mutation set PMID:23151179
- ARO10 (phenylpyruvate decarboxylase ARO10): null, systematic mutation set PMID:23151179
- ATO3 (putative ammonium permease ATO3): null, systematic mutation set PMID:23151179
- BMT5 (25S rRNA (uracil2634-N3)-methyltransferase): null, systematic mutation set PMID:23151179
- CHA1 (L-serine/L-threonine ammonia-lyase CHA1): null, systematic mutation set PMID:23151179
- DFM1 (Dfm1p): null, systematic mutation set PMID:23151179
- DIT1 (Dit1p): null, systematic mutation set PMID:23151179
- EDC3 (Edc3p): null, systematic mutation set PMID:23151179
- FMC1 (Fmc1p): null, systematic mutation set PMID:23151179
- GCN4 (amino acid starvation-responsive transcription factor GCN4): null, systematic mutation set PMID:23151179
- GET1 (GET complex subunit GET1): null, systematic mutation set PMID:23151179
- GRR1 (SCF ubiquitin ligase complex subunit GRR1): null, systematic mutation set PMID:23151179
- GSH2 (glutathione synthase): null, systematic mutation set PMID:23151179
- HPT1 (hypoxanthine phosphoribosyltransferase): null, systematic mutation set PMID:23151179
- IRC22 (Irc22p): null, systematic mutation set PMID:23151179
- MDM32 (Mdm32p): null, systematic mutation set PMID:23151179
- MDM36 (Mdm36p): null, systematic mutation set PMID:23151179
- MHF2 (Mhf2p): null, systematic mutation set PMID:23151179
- MIT1 (Mit1p): null, systematic mutation set PMID:23151179
- NPP2 (nucleotide diphosphatase/phosphodiesterase NPP2): null, systematic mutation set PMID:23151179
- PDR17 (phosphatidylinositol transporter): null, systematic mutation set PMID:23151179
- PKH2 (serine/threonine protein kinase PKH2): null, systematic mutation set PMID:23151179
- PPZ2 (salt homeostasis regulator): null, systematic mutation set PMID:23151179
- PRK1 (serine/threonine protein kinase PRK1): null, systematic mutation set PMID:23151179
- PXP1 (putative indolepyruvate decarboxylase family protein): null, systematic mutation set PMID:23151179
- RPO41 (DNA-directed RNA polymerase): null, systematic mutation set PMID:23151179
- RPP2B (ribosomal protein P2 RPP2B): null, systematic mutation set PMID:23151179
- RSM18 (mitochondrial 37S ribosomal protein bS18m RSM18): null, systematic mutation set PMID:23151179
- RVS167 (amphiphysin): null, systematic mutation set PMID:23151179
- SAC7 (GTPase-activating protein SAC7): null, systematic mutation set PMID:23151179
- SIP1 (Sip1p): null, systematic mutation set PMID:23151179
- SKY1 (serine/threonine protein kinase SKY1): null, systematic mutation set PMID:23151179
- STP22 (ubiquitin-binding ESCRT-I subunit protein STP22): null, systematic mutation set PMID:23151179
- SUS1 (Sus1p): null, systematic mutation set PMID:23151179
- SXM1 (Sxm1p): null, systematic mutation set PMID:23151179
- TUP1 (chromatin-silencing transcriptional regulator TUP1): null, systematic mutation set PMID:23151179
- URH1 (trifunctional uridine nucleosidase/nicotinamide riboside hydrolase/nicotinic acid riboside hydrolase): null, systematic mutation set PMID:23151179
- VAC17 (Vac17p): null, systematic mutation set PMID:23151179
- VPS16 (tethering complex subunit VPS16): null, systematic mutation set PMID:23151179
- YBR182C-A (uncharacterized protein): null, systematic mutation set PMID:23151179
- YCP4 (flavodoxin-like fold family protein): null, systematic mutation set PMID:23151179
- YCR006C (uncharacterized protein): null, systematic mutation set PMID:23151179
- YDR003W-A (uncharacterized protein): null, systematic mutation set PMID:23151179
- YDR426C: null, systematic mutation set PMID:23151179
- YDR455C: null, systematic mutation set PMID:23151179
- YEL008W (uncharacterized protein): null, systematic mutation set PMID:23151179
- YEL014C (uncharacterized protein): null, systematic mutation set PMID:23151179
- YFH7 (Yfh7p): null, systematic mutation set PMID:23151179
- YPR064W (uncharacterized protein): null, systematic mutation set PMID:23151179
